Organism: Mus musculus
Source: Enrichr library MGI Mammalian Phenotype 2017
Set type: genes associated with a phenotype

Genes (80):
Acvrl1, Adam10, Adm, Ago2, Apex1, Apob, Arid1a, Arnt, Atp7a, Bmp4, Brca2, Ccnf, Cdh2, Chm, Col5a1, CTSV, Dll4, Dnmt3l, Enpp2, Etv6, F2, F5, Fgfr1, Fgg, Fn1,
Fosl1, Foxf1, Foxo1, Fzd5, Gata4, Hand1, Has2, Hsd17b12, Hus1, Ihh, Itgb8, Kdm8, Klf6, Krit1, Ldb1, Lefty2, Mib1, Mrtfb, Mttp, Myl7, Ncstn, Ndufs7, Nkx2-5, Myc, Nr6a1,
Pak4, Piga, Pnpla6, Ppp3r1, Ptbp1, Ptpn11, Qki, Rev3l, S1pr1, Sec23a, Sec24b, Setd2, Slc8a1, Smad5, Stk11, Supt20, Tbx20, Tbx3, Tfpi, Tgfb1, Tgfbr1, Tjp1, Tmem100, Tmod1, Tsix,
Txnrd1, Ubp1, Ubr5, Wnk1, Yap1

Gene set: MP:0001718 abnormal visceral yolk sac morphology
